Disease: MSI-low
Species: Homo sapiens
Database: DisGeNET, all sources
UMLS: C4524257
Class: Neoplastic Process

Score 0.1 to 0.3 (1):
- MLH1 (mutL homolog 1)

Score below 0.1, mostly text-mined (36):
- BRAF (B-Raf proto-oncogene, serine/threonine kinase)
- MGMT (O-6-methylguanine-DNA methyltransferase)
- KRAS (KRas proto-oncogene, GTPase)
- BAX (BCL2 associated X, apoptosis regulator)
- MRC1 (mannose receptor C-type 1)
- MSH2 (mutS homolog 2)
- MSH6 (mutS homolog 6)
- TP53 (tumor protein p53)
- BAAT (bile acid-CoA:amino acid N-acyltransferase)
- APAF1 (apoptotic peptidase activating factor 1)
- APC (APC regulator of Wnt signaling pathway)
- FASN (fatty acid synthase)
- IFI27 (interferon alpha inducible protein 27)
- IFNG (interferon gamma)
- MSH3 (mutS homolog 3)
- MSX2 (msh homeobox 2)
- MT-CO2 (mitochondrially encoded cytochrome c oxidase II)
- MUC2 (mucin 2, oligomeric mucus/gel-forming)
- MUC5AC (mucin 5AC, oligomeric mucus/gel-forming)
- POMC (proopiomelanocortin)
- PSMD9 (proteasome 26S subunit, non-ATPase 9)
- PTEN (phosphatase and tensin homolog)
- PTGS2 (prostaglandin-endoperoxide synthase 2)
- TGFBR2 (transforming growth factor beta receptor 2)
- TAF1C (TATA-box binding protein associated factor, RNA polymerase I subunit C)
- CASP8AP2 (caspase 8 associated protein 2)
- ZNRD2 (zinc ribbon domain containing 2)
- DCTN6 (dynactin subunit 6)
- RAB32 (RAB32, member RAS oncogene family)
- CNOT7 (CCR4-NOT transcription complex subunit 7)
- TMED7 (transmembrane p24 trafficking protein 7)
- EXOSC4 (exosome component 4)
- TICAM2 (TIR domain containing adaptor molecule 2)
- TMED7-TICAM2 (TMED7-TICAM2 readthrough)
- MTCO2P12 (MT-CO2 pseudogene 12)
- H3P23 (H3 histone pseudogene 23)
